# Sarcoma, Spindle Cell

Organism: Homo sapiens
Source: DisGeNET, all sources
Class: Neoplastic Process

Score 0.3 or more (14):
TP53, CSF2, GSTP1, IFNG, MCL1, NF1, PAX3, PIK3CA, SMARCA4, SOX2, TNF, PRAME, MAML3, ZNF667-AS1

Score 0.1 to 0.3 (1):
- NF2 (NF2, moesin-ezrin-radixin like (MERLIN) tumor suppressor)

Score below 0.1, mostly text-mined (31):
- MDM2 (MDM2 proto-oncogene)
- AFAP1L1 (actin filament associated protein 1 like 1)
- BRAF (B-Raf proto-oncogene, serine/threonine kinase)
- SEPTIN7 (septin 7)
- CDH1 (cadherin 1)
- ATF2 (activating transcription factor 2)
- ETFA (electron transfer flavoprotein subunit alpha)
- ETV6 (ETS variant transcription factor 6)
- FUS (FUS DNA/RNA binding protein)
- GFAP (glial fibrillary acidic protein)
- GPT (glutamic--pyruvic transaminase)
- IL6 (interleukin 6)
- KRT7 (keratin 7)
- MET (MET proto-oncogene, receptor tyrosine kinase)
- MUC1 (mucin 1, cell surface associated)
- NFATC2 (nuclear factor of activated T cells 2)
- NTRK1 (neurotrophic receptor tyrosine kinase 1)
- NTRK3 (neurotrophic receptor tyrosine kinase 3)
- RREB1 (ras responsive element binding protein 1)
- SOX9 (SRY-box transcription factor 9)
- VEGFA (vascular endothelial growth factor A)
- DLEU2 (deleted in lymphocytic leukemia 2)
- TFG (trafficking from ER to golgi regulator)
- NCOA2 (nuclear receptor coactivator 2)
- MXD4 (MAX dimerization protein 4)
- CIC (capicua transcriptional repressor)
- MGA (MAX dimerization protein MGA)
- DICER1 (dicer 1, ribonuclease III)
- PATZ1 (POZ/BTB and AT hook containing zinc finger 1)
- MOV10L1 (Mov10 like RNA helicase 1)
- CHAMP1 (chromosome alignment maintaining phosphoprotein 1)

UMLS: C0205945
